microRNA set: FAM127B
Species: Homo sapiens
Database: miEAA, NPInter mature

microRNAs (34):
hsa-miR-1231 hsa-miR-1252-5p hsa-miR-126-3p hsa-miR-142-3p hsa-miR-187-3p hsa-miR-190a-5p hsa-miR-190b-5p hsa-miR-196a-3p hsa-miR-196b-3p hsa-miR-223-3p hsa-miR-2278 hsa-miR-27a-3p hsa-miR-3118 hsa-miR-3129-5p hsa-miR-3148 hsa-miR-3158-3p hsa-miR-3202 hsa-miR-331-3p hsa-miR-4256 hsa-miR-4288 hsa-miR-452-3p hsa-miR-489-3p hsa-miR-493-3p hsa-miR-548c-3p hsa-miR-548d-3p
hsa-miR-548n hsa-miR-599 hsa-miR-615-3p hsa-miR-628-3p hsa-miR-632 hsa-miR-633 hsa-miR-654-3p hsa-miR-888-3p hsa-miR-892a
